Organism: Homo sapiens
Source: Harmonizome dataset GO Biological Process Annotations 2023
Set type: biological process
Association: gene-biological process associations from curated gene annotations
Measurement: association by literature curation

Genes (48):
SRSF6, APCS, CADM4, TNFAIP3, CLDN1, F2, HBEGF, OCLN, ARFGEF1, GP1BA, EPPK1, AJAP1, CAV1, KANK1, CD109, TNFRSF12A, CASK, F2RL1, VIL1, ADRA2A, MYLK, ITGB1, CLEC7A, NRG1, SERPINE1,
F2R, FGF2, ACTG1, REG3A, DMTN, CRK, CLDN3, PRKCE, DUOX1, VTN, PLAU, MMRN1, EPHB2, PTK2, FOXA2, CLDN19, ANXA1, HRAS, ALOX5, INSL3, DUOX2, CLDN4, REG3G

Set: regulation of wound healing
Any process that modulates the rate, frequency, or extent of the series of events that restore integrity to a damaged tissue, following an injury. (Gene Ontology, GO_0061041)
Link: http://amigo.geneontology.org/amigo/term/GO_0061041
